# ABplpaap

Organism: Caenorhabditis elegans
Source: WormBase anatomy annotations

embryonic cell

Genes expressed here (7):
- pes-1 (Forkhead box protein pes-1): WBPaper00001926
- elt-6 (Transcription factor elt-6): WBPaper00004833
- cnd-1 (Neurogenic differentiation factor 1): WBPaper00040986; WBPaper00031983
- hcp-3 (Histone H3-like centromeric protein hcp-3): uncertain, WBPaper00005281
- hlh-2 (Helix-loop-helix protein hlh-2): WBPaper00002826
- egl-18 (Putative transcription factor egl-18): WBPaper00004833
- ten-1 (EGF-like domain-containing protein;Teneurin-1;Tox-GHH domain-containing protein): WBPaper00025239

Genes expressed here: WBPaper00040986 (30):
aptf-4, attf-2, B0310.2, C25D7.10, ceh-21, ceh-36, die-1, eef-1A.1, egl-27, eor-1, F16B12.6, F21D5.9, fkh-4, gadr-1, glp-1, hlh-26, hlh-3, hsp-3, isw-1, lin-13, mep-1, mml-1, moe-3, nfyb-1, R144.3,
sdc-2, sdz-28, skr-8, T22C8.3, ZK185.1

Identifier: WBbt:0006077
Parent terms: is a embryonic cell
